Brachydactyly type A1
Homo sapiens, Orphanet rare diseases and associated genes

A rare, congenital limb malformation characterized by shortened or underdeveloped middle phalanges of all digits, that are sometimes fused with the terminal phalanges. The proximal phalanges of the thumbs and big toes are also shortened. Short stature in adulthood has been reported in association.

Identifier: ORPHA:93388
Parent terms: is a Dysostosis with brachydactyly without extraskeletal manifestations

Associated genes (3):
- BMPR1B (bone morphogenetic protein receptor type 1B): disease-causing germline mutation(s) (loss of function), PMID:25758993
- GDF5 (growth differentiation factor 5): disease-causing germline mutation(s) (loss of function), PMID:20683927
- IHH (Indian hedgehog signaling molecule): disease-causing germline mutation(s), PMID:11455389
